Relations of Homo sapiens MILR1 in curated interaction databases, through Pathway Commons

MILR1 interacts with ANAPC16 (BioGRID) [PMID 33961781]; ARFGAP2 (BioGRID) [PMID 33961781]; ARHGEF1 (BioGRID) [PMID 33961781]; BTF3L4 (BioGRID) [PMID 33961781]; BTNL8 (IntAct/BioGRID) [PMID 32296183]; C4orf3 (IntAct/BioGRID) [PMID 32296183]; CHAMP1 (BioGRID) [PMID 33961781]; CHMP1A (BioGRID) [PMID 33961781]; CHMP2A (BioGRID) [PMID 33961781]; CHMP3 (BioGRID) [PMID 33961781]; CMAS (BioGRID) [PMID 33961781]; CMSS1 (BioGRID) [PMID 33961781]; DNAJC17 (BioGRID) [PMID 33961781]; DNAJC2 (BioGRID) [PMID 33961781]; EIF3J (BioGRID) [PMID 33961781]; EMG1 (BioGRID) [PMID 33961781]; EPB41L1 (BioGRID) [PMID 33961781]; EPS8 (BioGRID) [PMID 33961781]; FHL2 (IntAct/BioGRID) [PMID 28514442, 33961781]; GBF1 (IntAct/BioGRID) [PMID 28514442, 33961781]; GIMAP5 (IntAct/BioGRID) [PMID 32296183]; GLMN (IntAct/BioGRID) [PMID 28514442]; GPKOW (BioGRID) [PMID 33961781]; HDGFL2 (BioGRID) [PMID 33961781]; HHATL (IntAct/BioGRID) [PMID 32296183].
MILR1 interacts with HMGN1 (BioGRID) [PMID 33961781]; HSPA14 (BioGRID) [PMID 33961781]; INPPL1 (IntAct/BioGRID) [PMID 28514442, 33961781]; IWS1 (BioGRID) [PMID 33961781]; MCTS1 (BioGRID) [PMID 33961781]; MESD (BioGRID) [PMID 33961781]; METTL15 (BioGRID) [PMID 33961781]; MOSPD3 (IntAct/BioGRID) [PMID 32296183]; NAA25 (BioGRID) [PMID 33961781]; NFYC (BioGRID) [PMID 33961781]; PARVA (BioGRID) [PMID 33961781]; PDCD10 (BioGRID) [PMID 33961781]; PKN2 (BioGRID) [PMID 33961781]; PLAA (IntAct/BioGRID) [PMID 28514442, 33961781]; PLCB3 (BioGRID) [PMID 33961781]; POLR3G (BioGRID) [PMID 33961781]; PPP1R12A (BioGRID) [PMID 33961781]; PRIM1 (BioGRID) [PMID 33961781]; PRIM2 (BioGRID) [PMID 33961781]; PTPRD (IntAct/BioGRID) [PMID 28514442]; PUS7 (BioGRID) [PMID 33961781]; QRSL1 (BioGRID) [PMID 33961781]; ROCK2 (BioGRID) [PMID 33961781]; RTF2 (BioGRID) [PMID 33961781]; RYK (IntAct/BioGRID) [PMID 28514442, 33961781].
MILR1 interacts with SBDS (BioGRID) [PMID 33961781]; SBNO1 (BioGRID) [PMID 33961781]; SH2D4A (BioGRID) [PMID 33961781]; SLK (BioGRID) [PMID 33961781]; SRP19 (BioGRID) [PMID 33961781]; STK10 (BioGRID) [PMID 33961781]; STK25 (BioGRID) [PMID 33961781]; TMEM140 (IntAct/BioGRID) [PMID 32296183]; TTC9C (BioGRID) [PMID 33961781]; UBE2S (BioGRID) [PMID 33961781]; UBLCP1 (BioGRID) [PMID 33961781]; UHRF1 (BioGRID) [PMID 33961781]; UQCC1 (BioGRID) [PMID 33961781]; VRK1 (BioGRID) [PMID 33961781]; WDR55 (BioGRID) [PMID 33961781].